alpha-1,3-mannosylglycoprotein 2-beta-N-acetylglucosaminyltransferase activity
Arabidopsis thaliana, Gene Ontology annotations

Catalysis of the reaction: 3-(alpha-D-mannosyl)-beta-D-mannosyl-R + UDP-N-acetyl-alpha-D-glucosamine = 3-(2-[N-acetyl-beta-D-glucosaminyl]-alpha-D-mannosyl)-beta-D-mannosyl-R + H+ + UDP.

Identifier: GO:0003827
Synonyms: alpha-1,3-mannosylglycoprotein beta-1,2-N-acetylglucosaminyltransferase activity
Parent terms: is a acetylglucosaminyltransferase activity; is a catalytic activity, acting on a glycoprotein
Aspect: molecular function
Evidence codes: IBA biological aspect of ancestor; IDA direct assay; IEA electronic annotation

Genes annotated directly (1):
- CGL1 (alpha-1,3-mannosyl-glycoprotein beta-1,2-N-acetylglucosaminyltransferase): enables, IDA PMID:15537386; IEA; IBA
